Organism: Canis lupus familiaris
Source: Gene Ontology annotations
Aspect: cellular component
Evidence codes: IEA electronic annotation

Genes annotated directly (2):
- TRIM46 (tripartite motif containing 46): located in, IEA
- MAP2 (microtubule associated protein 2): located in, IEA

GO term: proximal neuron projection
The portion of an axon or dendrite that is close to the neuronal cell body.
Identifier: GO:1990769
Parent terms: is a neuron projection
